Organism: Homo sapiens
Source: Probes & Drugs

Targets (7):
- FLT3 (fms related receptor tyrosine kinase 3): biochemical pActivity 7.03
- CYP2C9 (cytochrome P450 family 2 subfamily C member 9): biochemical pActivity 6.0
- PLK4 (polo like kinase 4): biochemical pActivity 8.75
- AURKB (aurora kinase B): biochemical pActivity 7.31
- KDR (kinase insert domain receptor): biochemical pActivity 5.85
- CYP2C19 (cytochrome P450 family 2 subfamily C member 19): biochemical pActivity 5.92
- CYP3A4 (cytochrome P450 family 3 subfamily A member 4): biochemical pActivity 5.38

Compound: PD083030
